Organism: Homo sapiens
Source: Enrichr library Elsevier Pathway Collection
Set type: genes taking part in a curated pathway
Resource: http://www.transgene.ru/disease-pathways/

Genes (20):
TGFBR1 MSTN TRIM63 SMAD4 MYOD1 ACVR1B SMAD2 FSTL3 MYOG PAX3 FBXO32 SMAD7 FOXO3 SMAD3 WFIKKN2 ACVR2A MAP3K7 SMAD6 FST ACVR2B

Gene set: Myostatin in Skeletal Muscles in Muscular Dystrophies
